Gene set: stomach (part 2 of 2)
Species: Homo sapiens
Database: Harmonizome dataset HPA Tissue Protein Expression Profiles
Description: A dilatation of the alimentary canal of a vertebrate communicating anteriorly with the esophagus and posteriorly with the duodenum. (BRENDA Tissue and Enzyme Source Ontology, BTO_0001307)
Set type: tissue
Association: protein-tissue associations by differential expression of protein across tissues
Measurement: protein expression by immunohistochemistry

High expression, continued:
COL14A1, PODNL1, VTCN1, TENT5D, PROS1, ATP8B3, WDR12, RNF215, SPDYE6, SPDYE1, SPDYE3, PTCH2, IFT122, EFHC1, INPPL1, SRD5A3, ALMS1, FUOM, EXOC2, SNX21, RELL1, PGCKA1, CFAP46, JADE3, ATP8A2,
LSMEM1, TBK1, SYTL1, PFDN5, SMIM1, MPDU1, COA1, PXDN, PHF1, ARHGAP6, FAM86B2, FAM86B1, EEF2KMT, IBA57-DT, CCDC124, EAF2, ZCCHC2, NAA80, TGFB3, DCAF12L2, FNDC11, RAB25, SNRPD1, BTBD17, MMD2,
LRRC75B, PKHD1, DDHD1, NOP56, RTKN, AKAP10, NEDD4, DNAJC17, RGS16, COX4I2, LOC100509620, MYO6, GALNT12, ARFRP1, FNDC9, RNASEL, ESYT2, LSM3, RUFY4, IGLON5, TMEM71, RASSF4, H1-8, GDI2, FAM241B,
BMPR1A, COQ5, ZNF420, TP53AIP1, DUSP28, RP2, SEPTIN9, AGMO, FOXP4, MGAT1, TMEM126A, LYZL4, CCNE2, NLRP9, GABRP, TMED6, FAM120AOS, AKR1C2, CLPP, FCRL5, STX12, STT3A, SLC52A1, TMEM150A, KRTCAP3,
SLC35D4, CD86, MND1, KATNA1, LUC7L, KRTAP25-1, PTPN3, MIEN1, ZNF266, OCM, OCM2, SAXO2, GCHFR, PLEKHA6, UACA, GPT2, FHOD3, ANKRD29, SHROOM1, MAP10, METTL4, EME2, CNTFR, CKAP2L, PPDPFL,
PLCD4, CSF3, CRIPT, TSPYL4, PAAF1, MS4A8, BUD23, FSAF1, LARP1, POLDIP3, BAZ1B, PLEKHH1, SNX19, CASP10, GJB2, NPVF, LTA4H, RRP36, MTHFSD, HAUS3, GAS1, ANKS1A, PTAR1, RPL10A, GLRX5,
AKR1D1, ITGBL1, MAT2B, SEMA6D, PLGRKT, PEX26, FOXRED1, CNTNAP1, DEFB108B, DPM1, RNF150, EGF, PHLDB3, MRPL47, TM2D3, CCDC92, COA6, ATF6, TMC7, LRG1, PABPC1, RPL41, MTRES1, KIAA0232, KCNT2,
RPL35, ARHGAP29, FLVCR1, MYEOV, PGAM1, PGAM4, OR13A1, EPS8L1, DDX17, CTNNA1, KDM6A, CTSB, IMMP1L, IER3IP1, HPS6, FAM20A, SLC35B3, ABCC11, GRB10, GULP1, CPE, SCARA3, ATG9A, ITGA6, SND1,
UQCRH, DEFB131A, MVK, GABPB2, SART1, TM9SF2, HRNR, CA2, ADAMTS12, CFAP20, TNF, NMI, CFAP161, WDR26, RUFY2, FETUB, PROCA1, LOC101926966, DLEU7, CTBP2, MRPL30, LMCD1, TTC39B, RTL10, NSUN2,
ESYT3, MPLKIP, ALG13, NCEH1, LRRN2, SDHA, DGKQ, SPRY4, ASGR1, GCKR, IL4R, ZNF827, ALCAM, PRMT7, ARPC1A, CACYBP, GKN2, C2orf69, H2AX, MIOS, TFPT, SCPEP1, PLCB2, CD164, NEURL1B,
FGF7, P2RY10, HRH1, TSPAN1, ANKLE1, ATG4A, DCAF17, TRAPPC6A, CLRN2, IGSF11, SPZ1, BCO2, C9orf78, PCCB, FRMPD2, RABGGTA, LOXL3, SMARCA5, NAA35, NDUFA8, MTMR14, LOC399716, CNIH1, CAPN5, GUCA1C,
SRM, RACGAP1, RPN1, PLK4, FAM168B, AP4S1, SDHB, TRAM2, EXOC6, ALKBH4, WDR93, CHMP4B, ACAD9, SERAC1, MYLK4, CHRM3, ZNF445, EIF6, DGKE, CKAP5, DBX1, MIEF1, TAF4, ARHGAP18, DTNBP1,
CCDC112, DYDC1, PNO1, CEP44, SH2D3A, DNAJC24, MAG, DNAH8, CAP1, LINC01561, NANOS1, SYK, ORC6, TAC1, MTFR1L, ATP9A, BRSK1, CTDP1, CDON, MCAT, CIB2, MINAR2, FKBP2, MORN3, CRELD1,
LMO7, THAP9, STPG3, RASA3, FLJ22184, RGMB, OR13C3, PTHLH, ZNF7, LZIC, SMLR1, GALNT5, EZH2, RPS20, DPH6, EIF2AK2, KBTBD13, DOCK6, ZNF454, PHF19, FAM149B1, IL22RA2, ENAH, SLC25A40, MLYCD,
FHIP1B, OR8S1, ZBTB7A, KBTBD8, DFFA, HINT3, TMEM196, WDR20, TOR3A, LARP1B, SLC8B1, EOLA1, EOLA2, BMP4, OLFM3, KAT2B, KRTAP23-1, ARGFX, SUPT4H1, TNPO2, UGGT1, ZBTB7B, RHBDD1, USE1, SPATA2L,
RINL, STAC2, PRKAB1, DRC4, IFFO2, GPR88, GUCY1A1, CCDC28B, PSMD6, LRBA, MRPL49, ZNF816, LDHAL6A, DSE, ERC1, ESD, VAC14, E2F4, MORN1, ADCK1, QTRT1, PRR5, VSTM2L, SLC25A31, SKOR2,
ELL3, ECSIT, RPS23, SSC4D, ARHGEF11, IBA57, NAMPT, LINC02693, HINT1, ETF1, PCOLCE, LSR, NOMO2, GLT8D1, TCEAL8, LOC100506302, GTF2IRD1, WDR33, PIGX, DSCAML1, BLTP2, PPP6R1, SNORA67, LAMA3, KCNH3,
RIPOR2, YPEL4, DEFB129, PIK3R3, ANKRD23, DISP2, MMP14, CDKAL1, ELP5, IL27, CAMK1, VLDLR, LRATD2, PGGT1B, CCNC, OCEL1, WDR7, CLASRP, HRAS, TMEM225, FGF9, HACD3, ZNF318, THEMIS2, PLCD1,
TMEM141, TMEM244, LOC102723788, PTGDR2, KCNH7, TRABD2A, TRABD2B, DEFB116, HMCN1, CAPN8, LOC100506403, RUVBL1, GSTM5, PDIA2, CDH7, UBTD2, EDEM2, RNF44, PCBD2, GABRG3, C11orf96, SMAGP, C5orf34, RBFOX1, NSG2,
PXMP4, ANKRD34B, PLXDC1, SCO2, TRAF3IP3, IL7, TGFB1, LGALS3, IMPA1, USP54, NLRP8, C11orf65, CBX2, WDR75, PIGR, LAD1, CMBL, CSTF2T, CANT1, ZNF329, MEIS3, CPEB4, MCRIP1, SOFU1, LIF,
FEZ2, ATP1A4, NEMP1, TYW1, CASS4, RTTN, DNAJC13, SMPD3, CRBN, STARD5, MEGF8, MYSM1, PHOSPHO1, TSACC, FHIP2B, ICA1L, YPEL1, YPEL3, YPEL2, FAM153A, FAM153B, RNF141, PADI3, FXYD4, B4GALT2,
SYTL2, REV3L, TCEA1, BUD31, HEXD, MTHFD1, CCDC47, RAB41, ATP5MC2, THAP2, KLC4, ARL10, SPIN4, RC3H2, SDHAF4, ATP1A1, EPHA1, BDH1, NAT1, MCMBP, STAMBP, AGR2, UBXN6, MAPK12, KCNA5,
RPL13A, GIGYF1, DUOX1, FAM3D, MBOAT1, ASL, ZNF682, FXN, RBM39, RPL4, NXPE2, SPATA20, LDHD, NEDD4L, PCBP1, NCKAP5, MTERF4, NDUFAF7, NKPD1, PRXL2C, KLHL17, IARS1, IL17RC, RASSF8, OR5T1,
EDC3, SF3B4, ZNF526, NIBAN1, NDUFA2, SORD, SLC5A12, ZNF341, PDK2, IGF1R, REEP4, ZNF627, ALG1, CCDC126, ATP5F1B, AUH, MARK1, GCM1, KLHL18, BABAM2, LINC02692, IDO1, SETD9, HAUS5, CBX6,
PTAFR, EDEM1, COMMD10, C1D, IRX1, PIWIL3, FAM135B, ZFYVE19, PRY, PRY2, SNX10, GLYATL1, PHLDB1, ZNF345, MFNG, TXNDC12, SLC9B2, KCNK2, COX11, SLK, BCL7A, ZNF282, GLCE, GABRA2, ZNF84,
KIF17, ZNF157, LY6E, BPIFB6, CDK6, DDX60L, UBAC2, GOLGA3, TNIP3, ABCB8, STXBP5, GPR132, UNC5CL, AMDHD1, APRG1, NIT1, RNMT, AANAT, CASP7, COQ7, MIR3620, GREB1, SGK2, GPC6, RNF20,
OR2V2, OR2V1, THNSL2, ANGPT1, NT5M, TCN1, PRPF6, ZNF347, MT-ND3, SYN1, RNF149, VPS26B, ITGA9, BMP3, ADCY3, AMPD2, ZC3H11D, GK5, ERP29, ZPR1, FYTTD1, DHX36, ARHGAP44, ESS2, OVCH1,
LOC102723386, EXOC3L2, BBS5, SPATS1, SSX2IP, CIMAP1D, FAM20C, ASCC1, HAO2, MIR9-1HG, PLEKHD1, TSC2, OR4X2, NR3C2, CNNM4, ETV7, SLC39A3, ZSCAN22, SLC35F1, ZBED8L, ZBED11, OPA1, CDK16, COMTD1, SHD,
PTGR2, REXO2, UQCC3, NRG2, RSL24D1, FHL2, NOMO1, TMEM221, CDKN2D, MRPL23, CDH6, PKN3, TRIM13, SCRG1, SDC4, SLC16A9, SCN2B, OR10Q1, ATP8B2, ZNF333, CDH18, CGN, ASIC2, MAPKAP1, DRD2,
TENM1, TRO, SIRT4, PTK7, ITM2A, NT5DC4, POU6F2, ZNF662, MOGAT1, SLC24A3, RAB39B, CDRT4, GTF3C2, ACSBG1, DCUN1D1, VIT, MYDGF, ADAM8, CECR2, IQCB1, NME2, HSBP1L1, SPINK1, TBX15, ENTPD5,
PRKCD, HGS, SERPINB6, SCNM1, NRDE2, SETDB1, EIF5, FAP, SSR3, CLIP3, ZNF667, PROSER2, COX6A1, TMEM220, ZNF235, NDUFV3, QRSL1, SLC26A3, FBXO43, EFEMP1, MKLN1, NSUN7, STK11IP, ALG11, DRC11,
SPAG9, EDDM3A, RAI2, TET3, OXCT1, EML4, DEAF1, GIMAP8, SLC4A1AP, TMEM63C, ZNF326, AGTR2, SOAT2, ARHGAP27, SLC35B2, FBXO7, LRRC37B, NPTX2, DDX28, GPR155, CRYGS, CD2AP, PDIA3, SOX9, INTS4,
UMAD1, OSTN, HSDL2-AS1, TIMM8A, GMPR, NXF5, ZFP69, SNRNP25, MS4A6A, CENPH, PTPRN, FARP1, OSBPL10, NCOA5, PMM1, MTCL2, VSIG4, CYCS, VPS13C, SLC35A3, ANAPC10, TNS4, IQSEC2, MARK2, EID1,
CHMP5, BAP1, WFIKKN1, MIPEP, PPP2R3C, SACK1F, TNFRSF11B, TNFAIP1, MICAL2, MRPL20, NUP88, ACADL, DNM2, TIGD6, ZFAND1, RPP30, LRRC15, CABP1, CLPSL2, HAO1, DHDDS, RAB3GAP1, HMGCS2, TMEM17, RNASEK,
PEBP4, CLCF1, ATP5PO, UBLCP1, GRIN2C, ZNF513, CRADD, SYT4, TBCA, UNC5B, SLC4A4, PLEKHA3, IL3RA, AQP11, GNRH1, SLC6A6, KCNH6, KRR1, WDR90, BIK, ADAMTS10, MGAT5B, LZTS1, MUC4, UNC13C,
KCNK16, DDOST, KCNK10, TM6SF1, POLR1D, PC, THBS1, PREB, ITPR1, PDHB, CNPY4, EBAG9, PPHLN1, AP3M2, PARD3, ZDHHC4, PKP4, TTC32, ADI1, PPWD1, FAM107A, CLRN3, ADAMTSL5, MAB21L3, MSRA,
WDR64, PPP1R9A, ANKS6, CD248, WIPF2, APOL5, SDR16C5, DHRS7, CFAP36, CIAPIN1, RAE1, RIPOR1, PLD1, KIAA1755, C5orf63, TPCN1, SOWAHA, FERMT2, SDF2L1, TERB1, AIFM2, MBOAT2, HDAC6, SLC46A2, ARFGAP3,
NBPF4, NBPF6, IPO13, ZNG1A, HIGD1A, PPP1R3E, SRRM3, MVP, IL17RD, HSPA8, TMTC3, MAN2C1, LURAP1, ZER1, SEC31B, MAP3K11, TMED2, NDUFA13, SENP2, C22orf15, COMMD1, TMEM42, REXO4, WASHC2C, WASHC2A,
HYKK, PSKH2, TST, TIGD3, LASP1, SLC35F2, TMTC1, PIK3C2A, SYT2, NBL1, ETFBKMT, MTNAP1, MRPS28, LPAR6, FAM180B, SPATC1L, CRHBP, LPCAT4, S1PR1, NLN, SEMA4B, PXDNL, PNISR, NSUN6, SAMD13,
WNT8A, IFITM5, CERKL, KIF24, ACSS3, NHLH1, POMGNT2, ENOX2, P4HTM, SH2D5, B3GNT9, FEZ1, ZNF296, CHRNB1, CLDN9, CLDN6, NDUFA5, RITA1, DNAJC16, TIMM44, DSCC1, KLK15, METTL18, CSNK1G2, AHSP,
ADD1, SAYSD1, EIF3K, NUP43, PCNT, ARFGEF1, MRAS, ITM2B, CD300E, CTAGE6, DNA2, TMEM38B, TRIM64C, TRIM64B, VIPAS39, LRRN3, MTA3, MAGEC3, PCSK5, PTGR1, AKNAD1, C10orf67, MACO1, ATP8B4, NPR2,
LHX6, PPP1R15A, RADX, AASS, DCAF4L2, PROSER1, SYT17, HAP1, ACADS, LARP4B, GPAT3, TRIM4, DYNC2H1, RPP25L, GPR4, SPCS2, ITGB6, ALDH1B1, RASA4, RASA4B, POLR3A, COPA, RPL13, MYNN, DPY19L1,
MRPS17, TGM2, RAB11FIP5, WSCD1, CREB3L2, SPDYC, CEACAM7, NDNF, KITLG, LPCAT1, SV2B, ZNF324, MEGF10, SNX2, ZBTB21, FHL3, BAIAP2L2, AIMP1, C18orf32, INSC, U2AF2, RTL5, LRRC31, MARVELD2, SENP3,
CNGA2, PDCD1LG2, UBFD1, CFAP90, SERINC2, BAX, HNRNPUL2, ZUP1, SERPINF2, MOSPD2, DNTTIP2, PTPRR, UQCRQ, GLI4, UQCC4, HSD17B8, ZNF432, CRELD2, ERG28, SAMD10, SPATA21, MANSC1, P4HB, FOXRED2, SLC10A2,
HECW2, CRYBG1, STK38L, LOC101928239, TGFBR1, DUSP12, NARS1, COPB2, AMIGO2, NUP107, RBM4, RBM15, ZNF717, SEC61G, ANAPC16, SLC25A1, SYPL1, KEL, PACS1, SLC11A2, PIPOX, B3GAT1, FADS2, DZIP1, L3HYPDH,
ZP2, TMEM39B, HEG1, GPR137, MPHOSPH6, VTI1A, AGO2, CAMSAP3, PPP1R11, PABPN1L, ZFHX3, TMEM116, DEPDC4, NDUFAF6, KCNF1, NAV2, KANSL1L, ATRX, POU6F1, ATXN2L, CBLL1, AK7, AKAP7, LMBR1L, EIF2D,
VAV2, TRAPPC2L, FDPS, TP53I11, KICS2, SH3BP2, COX5A, EMX1, EMILIN3, TMEM176A, APPL1, COL25A1, SLCO5A1, MIR224, MAPK13, EXOC1, MPPE1, TRUB1, CRIP1, LOC651959, FRG2B, FRG2, EPN3, SPATA31F1, RPH3AL,
SLC25A41, BRINP3, CALCOCO2, USP16, NYNRIN, CTAGE15, MATCAP2, DCUN1D3, NDUFS4, FLVCR2, CD163L1, CBR1, RPL26, NAGLU, UCP2, SEZ6L2, VAPA, PRDM10, PPIA, KIF1C, ZC2HC1C, LRRC39, FXYD5, PRPF3, MARS1,
HTR1A, RPS4Y1, RPS4X, EPHB4, APOL2, MEP1A, CLIC1, CCDC160, POLA1, ZSCAN12, ALDH6A1, SEPHS2, HCCS, CERS4, AKAP8L, LARP4, DMTF1, TMTC2, OR52E2, HVCN1, TAS2R38, VAPB, TM4SF5, ALOX15, PDZRN3,
JAKMIP3, CCDC140, SNHG28, ZDHHC15, KIF12, ADD2, TTLL12, AURKC, LRP5, MORN4, DUSP29, KMT5B, OAZ2, TMX2, RTRAF, NSUN5, CDCP2, CENATAC, CFAP126, APPL2, MTMR4, UNC50, TMEM165, DCAF11, PRR25,
PTTG1IP, SMIM2, PARP8, SPMIP3, GNPTG, PDHA2, MED16, TMEM138, GGA2, ABI1, VDAC2, RPL23A, ZNF615, ARRDC4, INTS11, ZNF570, UBR3, OTOR, GNG12, AP1S1, TRPA1, FBXO33, CDH17, KPNA7, ALKBH1,
KANSL2, SLC7A7, MID1IP1, TCF25, DRD1, APC, MEI1, FRMD3, S1PR3, SIPA1L3, ATXN7L1, RTP4, ACAT1, ANLN, POLD1, CLEC12B, FAM78B, KCNV2, GTPBP4, C5AR1, TMPRSS3, HDDC3, TRAF6, MAP3K15, EPB41L1,
ANKRD39, ACVR1B, JMJD4, MCUB, TMEM266, ADGRF4, CHPT1, EIF2S2, PCDHB3, FHIP1A, TRIP4, SLC2A7, ANO10, LYG1, NLE1, SSH3, RETNLB, SSC5D, CCNP, MTMR11, RAP1GAP, KHDRBS3, BBS4, SLAMF6, HK2,
COX7B, USP17L21, USP17L22, USP17L20, USP17L2, USP17L5, USP17L24, USP17L19, USP17L17, USP17L15, USP17L13, USP17L12, USP17L11, USP17L10, USP17L18, HSPE1-MOB4, FAABTP, IP6K3, DEDD2, PPP1R12C, SMIM24, TBC1D19, SAMD4A, C2CD4B, TRIM41,
SLC25A43, ILDR1, RGPD1, FIS1, OXSM, C9orf153, CCDC30, GALNT7, SLC25A20, IP6K2, GABBR1, MFSD2A, SACK1G, PBLD, CLU, SASH3, VPS28, LIPT2, ID4, CHCHD6, RASD2, CRHR2, CARMIL3, DOCK11, SARDH,
IL1R1, DSC1, SPATA12, SUGT1, ANXA4, FIBP, OR1S1, OR1S2, SCAMP4, FYB2, RPL38, TDRD9, TMEM26, DRC12, MAGI1, UNC93A, GTF2F2, SHISA6, FSTL5, RANBP10, TTLL3, TMEM45B, PIK3C2B, PLEKHH3, PPP1R3C,
PEX14, SLC26A6, POPDC3, FRRS1, ATP5PD, SLC38A7, HOXA5, ARMC5, GRK5, DARS2, SPRYD7, OR2D3, TDRD1, FAM217A, ZNF837, RDX, UTRN, PLEKHG6, PABPC3, SRP19, LINC01553, FCHSD2, CNOT9, ERGIC1, FFAR4,
ITGA3, RFPL4AL1, RFPL4A, LSM6, ACSL6, RPL26L1, CRACD, PA2G4, ABCD3, NSUN3, SPATA2, PHF13, GTF2H3, C16orf89, SNX7, PEX2, NPM2, FLOT2, NOS1AP, TRPM2, SLCO2A1, PACC1, FAM177A1, CYSLTR2, PIK3IP1,
GPR22, CREB3L3, RREB1, HELLS, SLCO2B1, C2CD3, FOXA1, STX5, BCAR1, CIBAR1, NQO1, EFHD1, SNORD21, TTPAL, ACSM1, CPNE3, VSIG8, TMT1A, TRIM38, KIF20B, MOCS3, ABRA, C1orf116, PHYHD1, NAXD,
ABLIM3, MAP3K5, MEAK7, PDE12, SERGEF, SYN3, LMF1, PLEKHM2, ST7L, ZNF624, ABTB1, ATP6AP1, CPLANE1, SVEP1, MARCHF8, DNAAF1, TSFM, VAMP1, SERTAD2, CDH20, HDIP1, TBC1D4, HDAC7, CCDC170, ALG9,
GRPEL2, NAPRT, SYNJ2, FIRRM, NELL2, SGSM3, SLC6A13, LAYN, SLC22A23, MBTPS1, EHBP1L1, SLX4, BAALC, LINC01558, DHX34, HDLBP, KLF6, UROD, PTPA, CA11, PDIA4, TMPRSS2, PLEKHM1, LRRC1, SNTA1,
PTEN, FEN1, KHNYN, NOCT, CHST8, CAPN10, KIAA1549L, DPP3, SLC44A3, BAG1, RBM45, ZNF219, LRRC14B, TNFRSF11A, TSTD1, GALNT1, CHRNB3, MEN1, ITPRIP, VAV3, WDR47, SNRPD3, SOWAHB, PIP5K1B, LAIR1,
NEK1, DMTN, PLEKHA2, ZRANB3, RPS14, MFF, PPP1R10, HHAT, SF1, CCT5, HIBADH, TMEM255A, DDI1, PPID, MED18, POM121, BNIP1, ZNF569, GSG1L, ERN2, METTL5, C6orf58, SPTLC3, PFN2, ENKD1,
OGFOD3, GGN, RPL23, ANP32E, UBQLN1, EIF4EBP3, LIMA1, FIG4, SEC13, COL28A1, FGFR1OP2, GOLPH3, MTFR2, CDC42BPG, ATP5F1C, CST9, POLR2H, ZNF830, UTS2B, DST, EFCAB3, BTAF1, RIC8B, ENPP4, STARD10,
ERCC5, TM2D1, CHEK2, SOBP, UFM1, XPNPEP3, WDHD1, RTKN2, SLC1A7, SLC16A2, SLC66A1, ACAP3, DYM, HTR1F, TCP11L2, LSG1, SULT1C3, UBD, COL18A1, CGNL1, PARP16, PHLDA2, PARS2, KRT34, KRT33B,
KRT33A, ADGRF1, STRADA, NDUFAF1, CALM2, PARP11, NIPSNAP3B, SYT9, SPON2, ACOT11, SPINT1, NIN, KRT71, CHML, ADARB2, FAM184A, SLC22A24, OTX2, CADM1, CPD, PLPPR5, ERLIN1

Low expression (179):
CLCN6, FBXO5, GLRX2, MEF2A, ZFYVE27, KANK2, ZNF579, ZFAND5, ANKRD6, PRC1, PXN, NPS, ZC3H6, LONP2, DIP2C, ZNF804A, PLEKHA5, TRPV2, DUS4L, KCND3, NAA15, PBX1, TMEM160, RRP1B, ZNF80,
CREB1, PTMS, SEPTIN10, ZMYM2, CNKSR2, TUBA1A, SHFL, SYNE1, RBP7, RANBP9, KCTD20, UST, GLYATL3, DNAJB7, LRRD1, SMTNL1, CFAP61, BCDIN3D, RIPK2, CRYM, RBM20, CFAP70, SZT2, PSMG3, ELK3,
P4HA2, GPR101, SNX15, ZBTB20, DDIAS, FCAR, ATP9B, SERPINA7, PELI1, PELI2, CES2, MFSD8, OR6K3, PITPNC1, XPOT, THYN1, HRK, ALKBH2, KCTD7, ZFP30, RBMS3, SIRAL2, SPATA31G1, ALKBH5, IFT88,
BMI1, PLPPR3, KLHL31, PARP2, C1orf94, NR1D2, GAD2, NPRL3, PLXND1, TTC31, PGAP2, KIAA1191, GPC1, FAM199X, NOTUM, EXOC3L1, RP9, CXCL12, DDX19A, LOC102724313, CLGN, PUF60, PHF21A, ZNF397, GPRASP2,
ANXA6, CETN3, FZD8, ATPAF1, GBF1, APBA1, TMEM248, ZBTB48, UBA1, MMP3, ASMTL, TECR, ZNF774, PABIR2, PUS3, TBC1D13, SWT1, CDK4, BTBD10, ANO6, ATF2, WNK1, ABCA3, ELMO2, KMT2D,
FOXN3, GFRA2, GFOD1, PCTP, IFIH1, VPS53, HDGFL3, FAM76A, RXRG, SP3, SRPK2, SLC39A8, PHTF2, MDM4, WEE2, ADGRA3, HCAR2, HCAR3, PITX3, TCHH, ADAMDEC1, NKAIN4, ARK2N, LSM14B, DCPS,
PLEKHG5, VPS9D1, ZC3H3, ANAPC11, ARHGAP10, CFAP92, MGC39545, POLR3B, PRRT3, RBM23, SULF1, SMPDL3B, BNIP2, LAMC2, SYT15, HASPIN, POFUT3, STK38, MSN, RHOBTB3, FRMD4A, MCRS1, SH3BGRL, IFI44, OR51E1,
LINS1, CRIP3, FLACC1, CFAP47
